# GO0050770 regulation of axonogenesis

Organism: Rattus norvegicus
Source: miEAA, miRWalk GO mature

microRNAs (15):
rno-let-7a-5p, rno-let-7b, rno-let-7b-5p, rno-let-7c-5p, rno-let-7d-3p, rno-let-7i, rno-let-7i-5p, rno-miR-129-5p, rno-miR-138-5p, rno-miR-185-5p, rno-miR-223-3p, rno-miR-320-3p, rno-miR-338-3p, rno-miR-382-5p, rno-miR-92a-3p
